9-deoxy-delta-9-prostaglandin D2
Homo sapiens, Harmonizome dataset CTD Gene-Chemical Interactions

Link: http://ctdbase.org/detail.go?type=chem&acc=C037112
Set type: chemical
Association: gene-chemical associations by manual literature curation
Measurement: association by literature curation

Genes (21):
- CASP3 (caspase 3)
- AKR1C3 (aldo-keto reductase family 1 member C3)
- GCLM (glutamate-cysteine ligase modifier subunit)
- EP300 (EP300 lysine acetyltransferase)
- TSHB (thyroid stimulating hormone subunit beta)
- TG (thyroglobulin)
- RXRA (retinoid X receptor alpha)
- GSTA2 (glutathione S-transferase alpha 2)
- CRYAB (crystallin alpha B)
- GSTA1 (glutathione S-transferase alpha 1)
- CEBPB (CCAAT enhancer binding protein beta)
- PARP1 (poly(ADP-ribose) polymerase 1)
- APOA1 (apolipoprotein A1)
- ARHGDIB (Rho GDP dissociation inhibitor beta)
- NR1H3 (nuclear receptor subfamily 1 group H member 3)
- NFE2L2 (NFE2 like bZIP transcription factor 2)
- GCLC (glutamate-cysteine ligase catalytic subunit)
- JUN (Jun proto-oncogene, AP-1 transcription factor subunit)
- GDF15 (growth differentiation factor 15)
- PPARG (peroxisome proliferator activated receptor gamma)
- GSTM1 (glutathione S-transferase mu 1)
